Disease: measles
Species: Mus musculus
Database: Alliance of Genome Resources disease annotations
Description: A viral infectious disease that results in infection located in skin, has material basis in Measles virus (Morbillivirus hominis), which is transmitted by contact with oronasal secretions, or semen of an infected person. The infection has symptom fever, has symptom cough, has symptom coryza, has symptom conjunctivitis, and has symptom maculopapular, erythematous rash.
Identifier: DOID:8622
Synonyms: morbilli; rubeola
Parent terms: is a Morbillivirus Infections
Child terms with annotated genes: subacute sclerosing panencephalitis (4)
Evidence codes: IEA electronic annotation

Associated genes (2):
- B2m (beta-2 microglobulin): marker via orthology, IEA based on B2M (Hsa)
- Muc1 (mucin 1, transmembrane): marker via orthology, IEA based on MUC1 (Hsa)

Further genes annotated to more specific terms (4):
Ifnl3, Tyrobp, Ace, Ifnl2
